Organism: Homo sapiens
Source: Enrichr library DSigDB
Set type: genes related to a drug: targets, kinase assay hits, perturbation signatures and literature links
Resource: http://tanlab.ucdenver.edu/DSigDB/DSigDBv1.0/

Genes (34):
- AKR1B1 (aldo-keto reductase family 1 member B)
- APAF1 (apoptotic peptidase activating factor 1)
- AR (androgen receptor)
- BRD2 (bromodomain containing 2)
- CHRM4 (cholinergic receptor muscarinic 4)
- CYP19A1 (cytochrome P450 family 19 subfamily A member 1)
- CYP2C19 (cytochrome P450 family 2 subfamily C member 19)
- CYP2C8 (cytochrome P450 family 2 subfamily C member 8)
- CYP2C9 (cytochrome P450 family 2 subfamily C member 9)
- CYP2D6 (cytochrome P450 family 2 subfamily D member 6 (gene/pseudogene))
- CYP3A4 (cytochrome P450 family 3 subfamily A member 4)
- DES (desmin)
- EREG (epiregulin)
- ESR1 (estrogen receptor 1)
- GCK (glucokinase)
- GFER (growth factor, augmenter of liver regeneration)
- GMNN (geminin DNA replication inhibitor)
- GNA15 (G protein subunit alpha 15)
- HSPB1 (heat shock protein family B (small) member 1)
- KRT7 (keratin 7)
- MDM2 (MDM2 proto-oncogene)
- MDM4 (MDM4 regulator of p53)
- NFE2L2 (NFE2 like bZIP transcription factor 2)
- NR1H4 (nuclear receptor subfamily 1 group H member 4)
- NR3C1 (nuclear receptor subfamily 3 group C member 1)
- PGR (progesterone receptor)
- PRL (prolactin)
- SLC5A7 (solute carrier family 5 member 7)
- SLC7A1 (solute carrier family 7 member 1)
- STIM1 (stromal interaction molecule 1)
- TAAR1 (trace amine associated receptor 1)
- TNNC1 (troponin C1, slow skeletal and cardiac type)
- TNNI3 (troponin I3, cardiac type)
- TNNT2 (troponin T2, cardiac type)

Set: diethylstilbestrol BOSS
